Organism: Rattus norvegicus
Source: Alliance of Genome Resources disease annotations
Evidence codes: IEA electronic annotation

Associated genes (1):
- Sec61a1 (SEC61 translocon subunit alpha 1): implicated via orthology, IEA based on SEC61A1 (Hsa)

Disease: autosomal dominant tubulointerstitial kidney disease 5
An autosomal dominant tubulointerstitial kidney disease characterized by the onset of progressive chronic renal disease in the first decades of life that has material basis in heterozygous mutation in the SEC61A1 gene on chromosome 3q21.
Identifier: DOID:0061120
Synonyms: ADTKD5; familial juvenile hyperuricemic nephropathy 4; HNFJ4; HYPERURICEMIC NEPHROPATHY, FAMILIAL JUVENILE TYPE 4
Parent terms: is a autosomal dominant tubulointerstitial kidney disease
